# nuclear membrane reassembly

Organism: Xenopus tropicalis
Source: Gene Ontology annotations
Aspect: biological process
Evidence codes: IBA biological aspect of ancestor; IEA electronic annotation; ISS sequence or structural similarity

The reformation of the nuclear membranes following their breakdown in the context of a normal process.

Genes annotated directly (5):
- ankle2 (ankyrin repeat and LEM domain containing 2): acts upstream of or within, IEA
- chmp2a (charged multivesicular body protein 2A): acts upstream of or within, ISS
- chmp4b (charged multivesicular body protein 4B): acts upstream of or within, ISS | involved in, IBA
- chmp7 (charged multivesicular body protein 7): acts upstream of or within, ISS
- spast (spastin): acts upstream of or within, ISS

Genes annotated directly: involved in, IBA (6):
- chmp5 (charged multivesicular body protein 5)
- chmp6 (charged multivesicular body protein 6)
- chmp4c (charged multivesicular body protein 4C)
- ubxn2b (UBX domain protein 2B)
- nsfl1c (NSFL1 (p97) cofactor (p47))
- ubxn2a (UBX domain protein 2A)

Further genes annotated to more specific terms (4):
brox, reep4, ppp1cc, XB5759208

Identifier: GO:0031468
Parent terms: is a membrane assembly; is a nuclear membrane organization
Child terms with annotated genes: mitotic nuclear membrane reassembly (5)
